Organism: Drosophila melanogaster
Source: Alliance of Genome Resources curated wild-type expression

Genes expressed here (1):
- Tdc2 (Tyrosine decarboxylase 2): (adult stage, in situ reporter) PMID:24631243

Structure: adult abdominal segment 6
Any abdominal segment 6 of the adult.
Identifier: FBbt:00003030
Parent terms: is a abdominal segment 6; is a adult anterior abdominal segment
